Organism: Homo sapiens
Source: Rat Genome Database disease ontology annotations
Evidence codes: IAGP association of genotype and phenotype

Genes annotated directly (1):
- UBR1 (ubiquitin protein ligase E3 component n-recognin 1): IAGP from ClinVar; IAGP from ClinVar PMID:16311597; IAGP from ClinVar PMID:23778732; 3 more

Disease: Combined Exocrine Pancreatic Insufficiency
Identifier: DOID:9001423
Synonyms: Johanson-Blizzard syndrome
Parent terms: is a exocrine pancreatic insufficiency; is a inherited metabolic disorder
